Organism: Mus musculus
Source: miEAA, miRTarBase mature

microRNAs (1):
- mmu-miR-124-3p

microRNA set: Scarb1
